Organism: Homo sapiens
Source: Harmonizome dataset TISSUES Text-mining Tissue Protein Expression Evidence Scores
Set type: tissue
Association: protein-tissue associations from automated text-mining of biomedical literature
Measurement: association by text-mining

Genes (780):
NANP, KRT9, BAG1, CD4, CD79A, KRT7, KRT20, PARVA, GPAT3, ACKR1, BAG5, TSPO, MUC2, EML4, CDX2, GYPE, PIP, HSPA4, KRT83, CD99, CDH1, CD2, DHFR, MUC5B, ALK,
LPO, ZNF675, MLH1, MSH2, CENPV, CD36, TNF, NRAS, GYPA, MUC6, GPI, HLA-B, UPRT, EPB41, G6PD, KRAS, MUC1, RNF175, TPI1, SCARB2, CEMP1, CPA5, P4HB, SCARB1, HSPD1,
CHRM2, HRAS, NELFE, CD81, CST1, ALB, NAPSA, TP53, ACP3, PFN4, ENO1, PFN2, CALM3, CALM2, CALM1, GNPDA2, CTSL, H2AC20, H2AC19, H2AC18, IL2, AIG1, HSP90AA1, PKLR, PFN1,
CRABP1, LTF, PKM, TPO, DHODH, GNPDA1, FN1, GYPC, KRR1, MCF2, IL4, TRDMT1, KDELR1, MYD88, GNG8, CSN1S1, ANK1, ATG3, CACNA1G, TPR, PRF1, HK1, RHOBTB2, SRCAP, TLR9,
SRI, DHPS, FTL, GLB1, MDH1, FTH1, RPL21, PDXK, CTSB, GSTA3, HTN1, GSTA4, GSTA2, SURF4, RHBDL1, CD9, GSTA1, CHGA, KDR, CAT, FYB1, DNAH8, TUBA1A, ALPG, ALPL,
ALPP, CEL, ERBB2, CFP, PMS2, ROS1, MIF, HKDC1, NEUROG1, KRT8, CHRM3, SAG, DPAGT1, ICAM1, PIGW, LRRN4, KLK3, MDH2, ENO2, SOD2, MSH6, OXSM, MLANA, TYMS, IGHV3-30,
SKA3, PIK3CA, ZNF135, GSR, REXO4, CDKN2A, DERA, MGAM, ADK, GLYATL1, ENPEP, RPA1, RUNX3, SYP, ZNF224, GAPDH, DECR1, SRC, ORC1, IGHV3-9, RPAP3, TLR2, IL1B, RBSN, PIGV,
PAPSS1, CALB2, RIOK3, LDHA, KRT5, IDH2, RACK1, NKX2-1, CSF2, GLRXP3, CD40, LARGE2, EMP2, ZFP1, PWP1, CYLC2, ORC5, CD86, PPT2, ADGRL1, EEF1A1P6, PCNA, TNFSF15, TRIM37, NDUFAB1,
GET1, PFKM, TUB, CD80, FDFT1, RCAN2, RPE, CNKSR2, PLA2G1B, RPL23, DNAJC7, HDAC7, HDAC9, ITGA2, LCT, TLR4, IL10, IL1A, SLC4A1, LYZ, CXCL10, CAGE1, MUC4, PTPRC, MAPRE1,
GNPNAT1, NELFCD, NT5E, RPS2, PIGL, IL6, IFNG, GSPT1, ALAS1, EGFR, EIF2S1, COQ6, LCN8, TG, HSFX2, HSFX1, RAD52, H4C11, H4C15, H4C3, H4C9, H4C8, H4C2, H4C1, H4C5,
H4C4, H4C12, H4C6, RPS14, H4C14, SERPINB3, H4C13, H4C16, SCN10A, EEF1A1, UPP1, TUBB, RAB1A, HM13, G6PC1, SALL1, NPTN, MGAT4C, DPM1, WRN, ATP13A1, PUS1, LRPAP1, PHF12, SHMT1,
CTRL, NOS2, ADSL, CHN2, CEP135, ARPP21, GOT1, NCR1, CD44, PRDX6, GZMH, UPK3B, FGF6, GOT2, BSG, CR1, GNLY, NIT2, VWF, ME1, SYNE2, OR10A4, PCSK6, RBKS, CD74,
HDAC11, RPL5, MYB, CANT1, PTGS2, LGALS12, CRTC1, NBPF10, TXN, ATP4B, CACTIN, CD59, SLC71A1, SPARC, HDAC3, APRT, GMPR2, MAML2, CDIPT, MAGEB1, RAP1A, CSPP1, CALR, PGD, ESR1,
RPS13, CNN2, CTSC, ATP12A, SERPINA4, ATP4A, EZR, TF, PGK1, H2AC14, H2AC7, H2AC12, H2AJ, POLR3B, S100A9, MACROH2A2, CLEC2A, IFNA1, CD1E, H2AC17, H2AB1, SENP3, H2AB2, GPS1, H2AZ2,
RAB2A, H2AC11, RPS12, CSNK2A1, TNFRSF8, H2AC4, PTK2, H2AC8, PNLIP, TPP1, RPS10, RAB7A, HBA2, DOHH, RPS3A, RSPH1, GAST, RPL27A, LHFPL5, GOLPH3, SRM, RNASE1, RPS27, CHFR, ODC1,
COPE, PKN2, MACROH2A1, SEMA7A, HK3, CASP3, CXCL8, RPS17, OTC, CTBP2, ALDOB, GPX6, RAD54B, PDPN, TJP1, PLEK, HEMGN, TREH, FMN1, MED23, REM1, HBA1, CNOT7, PRICKLE2, RPL10,
CD34, SLK, CDK10, LCP1, MSLN, TJP2, CAPN7, NCBP3, NOX1, CAMTA1, MAPK1, FUT4, RPTOR, MT3, SLC2A5, RAP1B, BLOC1S6, SERPINB6, PPP1R14A, GEN1, MEGF6, THY1, DACT2, FDPS, TSR1,
CNGB1, HIC1, NME2, HSPB6, PIGC, CMPK1, CCL2, MCM7, PODXL, SERPINB1, TMOD3, RNPEP, UMPS, MAF1, CAND2, GALM, TARS2, TOX4, TFF2, MCM8, CTNNB1, DYRK2, MCCC1, NPL, ELANE,
PLK2, FASN, ATP6V0A1, RPL3, CTSD, SELENBP1, CD68, ADA, PGM3, COTL1, TARS1, PRICKLE1, TLR5, DICER1, WFDC2, SIL1, PPIG, ACER3, RCAN1, DBF4, RUVBL1, GATA3, CD8B, ENTPD5, VPS4A,
GDA, ATP5F1E, MAP1S, CHKA, PIGM, ABHD14A, XPO5, TNFRSF13C, FLOT1, YKT6, TGM6, TSPYL2, METAP1, GALNT12, MAOA, CYCS, ABCE1, RBM17, MERTK, RUVBL2, BCL2A1, METAP2, DHX9, H1-2, ALOX5,
RAE1, ACOT7, CYP2D7, EIF2AK4, CYP2D6, SIX5, SNX9, STAT2, CDC45, MMAB, LIPA, ASPM, MLC1, ARG1, IDO1, PALLD, TRIO, CHMP2A, MCM6, DSG2, SPINT2, IL3RA, WASF3, CAND1, LTA,
SHMT2, UNC93B1, EGOT, IFNE, FOXJ2, SEC61A1, VAV2, FMN2, CNST, HAGH, KIF1B, SPON2, ERH, ASAP1, CAMLG, POU2F2, FAF1, PGR, PEX2, DAND5, MCM2, TCEA1, GSTM3, NME1-NME2, P4HTM,
RAB11A, ELOVL6, SERPINH1, PNMA1, PTGER4, PGAM2, KIFBP, CRPPA, DGAT1, ENTPD2, IMPDH1, CPVL, DDX24, CD1D, ABO, RPA2, KLRG1, ISYNA1, POLD1, SERP1, DLC1, NACA3P, XYLT2, MBOAT2, ZAN,
MAP4, IL7R, ZNF35, PAG1, SPAG1, VARS1, RANBP1, DDX6, ARF6, USP5, PID1, HEXD, ALDH18A1, CAPN10, NEBL, RGMB, SECISBP2, AHCY, PIR, NACA, PANX2, CDT1, DUSP4, PLK1, CALU,
GGPS1, YJU2B, SLC3A1, ST6GALNAC1, TREM2, IFT122, SPON1, CD2BP2, ETV6, HLA-DRB1, SACS, HRH2, DAB2IP, GP2, SRRM2, XYLT1, IGF2, RP9, HOXC6, TMOD4, NXN, SFN, WT1, POTEI, LEMD3,
KRT14, PTGER2, CHRFAM7A, ACT, H2AX, DR1, B4GALT1, MFRP, POTEF, TP63, CD70, EIF3A, SPX, MUC13, SMUG1, TRIM47, ANXA7, DNAJB1, ANPEP, IFI30, TMPRSS2, TICAM2, FKBP2, CCNH, DEFA5,
CLDN18, STAT6, LDHC, SLC67A1, WNK1, FANCB, GPLD1, ROM1, TNFRSF4, FDXR, SCG5, HAMP, SEMA3B, ST3GAL3, SLITRK1, HLA-A, CCR5, COL14A1, NCBP1, NOXO1, GCH1, FBP1, FZD8, STAT1, SLC20A2,
PTN, PEX19, HES1, CDC6, FZD10, DNM1L, WWTR1, LDLR, MED28, CTNNA1, POU2F1, KAT5, DUT, FAH, SPAG6, LY75, ME2, CHST3, SENP6, CLDN1, FZD5, PIDD1, DEK, PAK3, DYNLL1,
CLDN7, TAF8, FZD9, ZMPSTE24, PROP1, NEU2, HLCS, SLC25A16, RPL7A, PDHX, BRCA1, PAF1, SNRNP70, PMP2, PGAM1, B2M, ADGRL3, H3-7, ACTG2, TAMALIN, DKK2, RPL13A, KLKB1, H3-3A, H3-3B,
FLNB, GOT1L1, PCNT, USP9X, CAMKV, FH, FNDC3A, ZNF77, ERVW-1, ASPA, LCK, SRA1, JPT1, FZD6, IFNA21, IL18BP, HPRT1, RPS16, POLDIP3, SLC34A2, ATF1, SFRP5, NF2, HAT1, TFF3,
ERBB3, PNP, ARF5, NDUFB9, TXNDC9, HRH1, GK, RAB5A, SMARCA4, PLAG1, MCOLN1, SMARCA2, ENO3, CD37, ANXA4, ME3, GAK, HBE1, LDHAL6B, TRAC, SYK, HRH4, IFNA17, MCAT, ANXA1,
SI, PFKFB3, PXN, MED12, PCSK7

Set: sporozoan form
Any of a large class (Sporozoa) of strictly parasitic protozoans that have a complicated life cycle usually involving both asexual and sexual generations often in different hosts and include important pathogens (as malaria parasites and babesias). (BRENDA Tissue and Enzyme Source Ontology, BTO_0000749)
